# thyroid dyshormonogenesis 4

Organism: Homo sapiens
Source: Alliance of Genome Resources disease annotations
Evidence codes: IAGP association of genotype and phenotype

A familial thyroid dyshormonogenesis that has material basis in homozygous or compound heterozygous mutation in IYD on chromosome 6q25.1.

Associated genes (1):
- IYD (iodotyrosine deiodinase): implicated, IAGP

Identifier: DOID:0112188
Synonyms: congenital hypothyroidism due to dyshormonogenesis 4; deiodinase deficiency; genetic defect in thyroid hormonogenesis 4; iodotyrosine dehalogenase deficiency; IODOTYROSINE DEIODINATION DEFECT; IYD-related condition
Parent terms: is a autosomal recessive disease; is a familial thyroid dyshormonogenesis
